Organism: Homo sapiens
Source: DisGeNET, all sources
Class: Neoplastic Process

Score 0.3 or more (1):
- POMC (proopiomelanocortin)

Score below 0.1, mostly text-mined (15):
TSC1, TSC2, MTOR, SLC12A3, TESC, ACTB, EZH2, GLI1, MYOD1, PTCH1, RBBP7, TSHZ1, SUZ12, SUFU, CLVS1

Disease: Rhabdomyoma
UMLS: C0035411
